Organism: Mus musculus
Source: miEAA, GO Annotations indirect mature

microRNAs (21):
- mmu-miR-10a-5p
- mmu-miR-1a-3p
- mmu-miR-546
- mmu-miR-145a-5p
- mmu-miR-10b-5p
- mmu-miR-490-3p
- mmu-miR-7b-5p
- mmu-miR-139-5p
- mmu-miR-470-5p
- mmu-miR-122-5p
- mmu-miR-466c-3p
- mmu-miR-296-5p
- mmu-miR-493-3p
- mmu-miR-466b-3p
- mmu-miR-3089-5p
- mmu-miR-5114
- mmu-miR-3475-3p
- mmu-miR-466p-3p
- mmu-miR-7a-5p
- mmu-miR-5133
- mmu-miR-134-5p

microRNA set: RNA polymerase II sequence-specific DNA-binding transcription factor recruiting activity (GO:0001010)
